microRNA set: MTHFD2L
Species: Homo sapiens
Database: miEAA, NPInter mature

microRNAs (29):
- hsa-miR-1285-3p
- hsa-miR-135a-5p
- hsa-miR-216b-5p
- hsa-miR-942-5p
- hsa-miR-30b-3p
- hsa-miR-518c-3p
- hsa-miR-603
- hsa-miR-30d-3p
- hsa-miR-612
- hsa-miR-150-3p
- hsa-miR-641
- hsa-miR-377-3p
- hsa-miR-30e-3p
- hsa-miR-374b-3p
- hsa-miR-30c-1-3p
- hsa-miR-593-3p
- hsa-miR-135b-3p
- hsa-miR-130b-3p
- hsa-miR-1299
- hsa-miR-374a-3p
- hsa-miR-499a-3p
- hsa-miR-30a-3p
- hsa-miR-342-3p
- hsa-miR-1264
- hsa-miR-493-3p
- hsa-miR-555
- hsa-miR-1263
- hsa-miR-487b-3p
- hsa-miR-4253
